GO term: methyltransferase regulator activity
Species: Homo sapiens
Database: Gene Ontology annotations
Description: Binds to and modulates the activity of a methyltransferase.
Identifier: GO:0141107
Parent terms: is a enzyme regulator activity
Child terms with annotated genes: tRNA methyltransferase activator activity (1)
Aspect: molecular function
Evidence codes: IEA electronic annotation; IMP mutant phenotype

Genes annotated directly (2):
- ASPSCR1 (ASPSCR1 tether for SLC2A4, UBX domain containing): enables, IMP PMID:23349634
- PRDM14 (PR/SET domain 14): enables, IEA

Further genes annotated to more specific terms (1):
- TRMT112 (tRNA methyltransferase activator subunit 11-2)
